GO term: dopaminergic neuron differentiation
Species: Xenopus tropicalis
Database: Gene Ontology annotations
Description: The process in which a neuroblast acquires the specialized structural and functional features of a dopaminergic neuron, a neuron that secretes dopamine.
Identifier: GO:0071542
Parent terms: is a neuron differentiation
Aspect: biological process
Evidence codes: IBA biological aspect of ancestor; IEA electronic annotation

Genes annotated directly (5):
- lmx1a (LIM homeobox transcription factor 1 alpha): acts upstream of or within, IEA
- cdnf (cerebral dopamine neurotrophic factor): involved in, IBA
- manf (mesencephalic astrocyte-derived neurotrophic factor): involved in, IBA
- lrp6 (LDL receptor related protein 6): acts upstream of or within, IEA
- lmx1b.2 (LIM homeobox transcription factor 1, beta, gene 2): acts upstream of or within, IEA
